dorsal anterior lateral line nerve
Danio rerio, ZFIN single-gene phenotypes, by affected structure or process

Lateral line nerve that originates within the dorsal anterior lateral line ganglion and innervates the otic, supraorbital, and infraorbital neuromasts.

Identifier: ZFA:0001480
Synonyms: anterodorsal lateral line nerve; dorsal anterior lateral line nerves
Parent terms: is a lateral line nerve; part of anterior lateral line nerve
Aspect: zebrafish anatomy

Genes whose perturbation gives this phenotype (2):
- cdh6 (cadherin 6): (morphology) WT + MO3-cdh6 ZDB-PUB-110602-10
- nptx2a (neuronal pentraxin 2a): (synapse assembly decreased process quality) nptx2a<biu6/biu6> ZDB-PUB-141204-10; (has fewer parts of type dorsal anterior lateral line nerve synapse) nptx2a<biu6/biu6> ZDB-PUB-141204-10
